Organism: Homo sapiens
Source: miEAA, miRWalk GO mature

microRNAs (34):
hsa-let-7b-5p, hsa-miR-1-3p, hsa-miR-10a-5p, hsa-miR-122-5p, hsa-miR-124-3p, hsa-miR-148b-3p, hsa-miR-149-5p, hsa-miR-155-5p, hsa-miR-16-5p, hsa-miR-186-5p, hsa-miR-193b-3p, hsa-miR-196a-5p, hsa-miR-197-3p, hsa-miR-200c-3p, hsa-miR-20a-5p, hsa-miR-221-3p, hsa-miR-222-3p, hsa-miR-23a-3p, hsa-miR-23b-3p, hsa-miR-26b-5p, hsa-miR-31-5p, hsa-miR-320a-3p, hsa-miR-324-5p, hsa-miR-331-3p, hsa-miR-375-3p,
hsa-miR-377-3p, hsa-miR-378a-3p, hsa-miR-423-5p, hsa-miR-484, hsa-miR-615-3p, hsa-miR-7-5p, hsa-miR-744-5p, hsa-miR-92a-3p, hsa-miR-92b-3p

microRNA set: GO0043113 receptor clustering
